microRNA set: Tgfbr2
Species: Mus musculus
Database: miEAA, miRTarBase mature

microRNAs (6):
mmu-miR-196b-5p mmu-miR-9-5p mmu-miR-340-5p mmu-miR-196a-5p mmu-miR-324-3p mmu-miR-425-5p
